Organism: Danio rerio
Source: Gene Ontology annotations
Aspect: biological process
Evidence codes: IBA biological aspect of ancestor

Genes annotated directly (1):
- cplx1 (complexin 1): involved in, IBA

Further genes annotated to more specific terms (9):
syt11a syt5b syt1a syt11b syt7a syt13 syt2b rimbp2b syt2a

GO term: regulation of synaptic vesicle fusion to presynaptic active zone membrane
Any process that modulates the frequency, rate or extent of synaptic vesicle fusion to the presynaptic membrane.
Identifier: GO:0031630
Synonyms: regulation of synaptic vesicle fusion to pre-synaptic membrane; regulation of synaptic vesicle fusion to presynaptic membrane
Parent terms: is a regulation of vesicle fusion; is a regulation of synaptic vesicle membrane organization
Regulates: regulates synaptic vesicle fusion to presynaptic active zone membrane
Child terms with annotated genes: positive regulation of synaptic vesicle fusion to presynaptic active zone membrane (8); regulation of calcium-dependent activation of synaptic vesicle fusion (1)
